Organism: Homo sapiens
Source: Gene Ontology annotations
Aspect: biological process
Evidence codes: NAS non-traceable author statement

Genes annotated directly (1):
- NLRP12 (NLR family pyrin domain containing 12): involved in, NAS PMID:12019269

Further genes annotated to more specific terms (13):
- CASP1 (caspase 1)
- CD84 (CD84 molecule)
- DHX9 (DExH-box helicase 9)
- GBP5 (guanylate binding protein 5)
- GSDMD (gasdermin D)
- IL10 (interleukin 10)
- MIR197 (microRNA 197)
- MIR411 (microRNA 411)
- MT-RNR2 (mitochondrially encoded 16S RNA)
- NLRP9 (NLR family pyrin domain containing 9)
- TLR2 (toll like receptor 2)
- TLR9 (toll like receptor 9)
- TNF (tumor necrosis factor)

GO term: regulation of interleukin-18 production
Any process that modulates the frequency, rate, or extent of interleukin-18 production.
Identifier: GO:0032661
Synonyms: regulation of IL-18 production
Parent terms: is a regulation of cytokine production
Regulates: regulates interleukin-18 production
Child terms with annotated genes: negative regulation of interleukin-18 production (5); positive regulation of interleukin-18 production (8)
